Organism: Homo sapiens
Source: Harmonizome dataset PFOCR Pathway Figure Associations 2023
Set type: pathway

Genes (56):
- BAD (BCL2 associated agonist of cell death)
- JUND (JunD proto-oncogene, AP-1 transcription factor subunit)
- BID (BH3 interacting domain death agonist)
- CDC25A (cell division cycle 25A)
- GADD45A (growth arrest and DNA damage inducible alpha)
- CDK2 (cyclin dependent kinase 2)
- ENDOG (endonuclease G)
- PPM1D (protein phosphatase, Mg2+/Mn2+ dependent 1D)
- MYC (MYC proto-oncogene, bHLH transcription factor)
- WEE1 (WEE1 G2 checkpoint kinase)
- NR4A1 (nuclear receptor subfamily 4 group A member 1)
- FOXO1 (forkhead box O1)
- NRIP1 (nuclear receptor interacting protein 1)
- MDM2 (MDM2 proto-oncogene)
- NFYC (nuclear transcription factor Y subunit gamma)
- RUNX1 (RUNX family transcription factor 1)
- TRAF1 (TNF receptor associated factor 1)
- PPID (peptidylprolyl isomerase D)
- SMAD3 (SMAD family member 3)
- HTRA2 (HtrA serine peptidase 2)
- GTF2E1 (general transcription factor IIE subunit 1)
- PPP2CA (protein phosphatase 2 catalytic subunit alpha)
- DIABLO (diablo IAP-binding mitochondrial protein)
- CDK7 (cyclin dependent kinase 7)
- ING1 (inhibitor of growth family member 1)
- RARA (retinoic acid receptor alpha)
- ATM (ATM serine/threonine kinase)
- FAS (Fas cell surface death receptor)
- MYB (MYB proto-oncogene, transcription factor)
- BAX (BCL2 associated X, apoptosis regulator)
- E2F1 (E2F transcription factor 1)
- AHR (aryl hydrocarbon receptor)
- SIAH1 (siah E3 ubiquitin protein ligase 1)
- TNF (tumor necrosis factor)
- BTG2 (BTG anti-proliferation factor 2)
- BCL6 (BCL6 transcription repressor)
- SGK1 (serum/glucocorticoid regulated kinase 1)
- ROCK1 (Rho associated coiled-coil containing protein kinase 1)
- IRF4 (interferon regulatory factor 4)
- ATR (ATR checkpoint kinase)
- CAD (carbamoyl-phosphate synthetase 2, aspartate transcarbamylase, and dihydroorotase)
- SMAD4 (SMAD family member 4)
- BCL10 (BCL10 immune signaling adaptor)
- EGR2 (early growth response 2)
- UBE3A (ubiquitin protein ligase E3A)
- PLK1 (polo like kinase 1)
- HSF2 (heat shock transcription factor 2)
- DNAJB9 (DnaJ heat shock protein family (Hsp40) member B9)
- NR3C2 (nuclear receptor subfamily 3 group C member 2)
- APAF1 (apoptotic peptidase activating factor 1)
- JUN (Jun proto-oncogene, AP-1 transcription factor subunit)
- SMAD7 (SMAD family member 7)
- ABL1 (ABL proto-oncogene 1, non-receptor tyrosine kinase)
- XBP1 (X-box binding protein 1)
- SIN3A (SIN3 transcription regulator family member A)
- ETS2 (ETS proto-oncogene 2, transcription factor)

Gene list: PMC2642890__F2
Posttranscriptional regulation of gene networks by GREs (Pathway Figure Optical Character Recognition, )
Study: PMC2642890
Link: https://pfocr.wikipathways.org/figures/PMC2642890__F2.html
